Organism: Homo sapiens
Source: miEAA, NPInter precursor

microRNAs (7):
hsa-mir-29c, hsa-mir-107, hsa-mir-6838, hsa-mir-137, hsa-mir-32, hsa-mir-320a, hsa-mir-98

microRNA set: NONHSAG053180
